Organism: Homo sapiens
Source: ChEA3 tissue library, hematopoietic
Content: genes co-expressed with the factor in samples of this tissue

Co-expressed genes (300):
RP11-324J13.3 RP11-217F16.1 PSCA AP1B1P2 USP42 CYMP RP11-361A23.2 MAP1LC3B CRYZL1 HUS1B AF038458.4 RP11-212P7.1 DRC11 RP11-405P11.1 RP11-701H24.9 ADM2 CLIP3 ATPSCKMT UBTFL7 RPS4XP16 TCN2 SOS1 PALM RP11-949J7.8 MAPRE2
CSAG2 CTB-147C22.3 RPS20P31 DPY19L4 RP13-488H8.1 EIF4E2P2 UBE2V1P10 DRGX RP1-34L19.1 CUBNP3 RP11-90H3.2 SNAPC5P1 AC002985.3 SETP20 EEF1A1P13 SUGT1P2 RP11-93I21.2 NUP88 CPHL1P FAM86KP AFF3 DSN1 CTD-2339M3.1 ARHGEF7 RP11-365D23.2
RP11-631M6.3 RP11-91K8.2 ERICH6 E2F5 JADE3 RCN2 TPO OR6C71P SYNC IFT80 SAYSD1 WNT10A SPRTN ARHGAP42P4 AP1B1P1 CCDC77 BMS1P12 FANCL KRT18P6 IWS1 RP11-57G10.1 MRPL32 TAF1B BCLAF3 RPS10P27
MCM7 HNRNPH1 RASA2 KPNA6 BANF1P4 VKORC1L1 ALG1L7P STXBP4 MORF4L1P1 RP11-568G20.2 TERF1P5 RP11-643G16.4 UBXN2B NAA25 PIAS2 CUBN RNMT ZC3H7A SDR39U1 RPS18P9 CEP164P1 AL031664.1 SAP18P3 HESX1 DUSP5P2
CEP135 RPS26P52 EXOC6B SDHAP1 RP11-69L16.5 B3GALT5 RP11-570G20.1 MT1DP PDCL SGTB RP11-123C21.1 C1QTNF9 CTD-2275D10.2 ARL5B CD2AP RP11-382B18.3 GOLIM4 SLC30A2 CTD-2501B8.5 LDHAL6CP RIMKLBP2 SAMD5 XRRA1 EDEM1 RP11-100N21.1
RP11-157G21.2 NPM1 LRRCC1 GCNT2 PAICSP4 MTCO1P19 EFHC2 RPS7P11 SPDL1 SLC9A2 TMEM116 SNRPCP4 RPL34P27 TBC1D15 PSIP1 RPL21P39 PARD6B LSM11 RPS3AP26 RP11-181D18.4 HRK SULT2A1 TMSB10P2 NRBP2 AC009245.3
RPS26P35 MORF4 GGNBP1 MDM4 SMARCA1 RP11-424E7.3 MND1 AC012512.1 RYBP RP11-587D21.1 FRG2B ZIK1P1 PDCD4 CHRNB3 TMEM87B ZNF790 RP11-359P18.7 EEF1A1P9 AC083939.1 TEX30 SEMA5A UGT2B15 ATG4C PHKA1 RP11-974F13.1
PPP3CA ZNF841 AC079199.2 MAS1 AC013267.1 ZNF736P7Y EEF1A1P11 SIAH1 TPH1 HNRNPA1L3 COG2 SUMO1P2 ZNF451 SELENOT RAPGEF4 CTD-2022H16.3 RP11-555H23.1 PEDS1 TRBV7-4 RP11-436J20.1 NPFFR2 RBAK RPS3AP5 SLC10A6 C18ORF21
MYCBP C14orf132 ORMDL2 TM6SF2 RP11-1012A1.10 NLRC5 EIF3LP2 CIAO2AP1 USP41P LZTFL1 MACIR CIAPIN1 PHF21A ADH4 RP11-778D9.4 ABCA17P DCTN5 BRCC3P1 ING3 MYO1B SYNPO C2orf80 TERF1P2 NGRN POGZ
RPS11P7 TRPC1 KCTD3 LAYN AC068522.4 EEF1A1P19 RP11-319C21.1 CAMKMT KRR1 SSB LCN10 NPM1P35 LRP6 GRID1 RPLP0P7 CDH2 RPL7P1 NPIPB9 RP11-453N3.1 ARF4P1 PURA ENAH RP11-5P22.1 PCLO RHCG
RP11-139K1.2 UPK3BL1 PTBP2 ARHGAP42P5 MPHOSPH8 STK39 RPL29P22 PRDM7 ZNF3 GAPDHP68 TMEM220 EEF1A1P4 LRIG3 NPTXR PPIL4 PYHIN5P NPM1P34 SDHAP2 RP11-432B6.3 MTRNR2L12 ZNF606 MARCHF4 MRPS18A NUP43 AHI1
CAMSAP2 RP11-288E14.2 UACA PHACTR1 VASH2 KCNC2 RPL17P43 GNPNAT1 RP11-45D17.1 KTN1 ZNF853 BBS9 TMED11P STRBP SUMO1 HMHB1 RPS3AP2 TFAM RP11-253I19.4 RPL7P52 RP3-477O4.5 SRP9 KANSL1L RIF1 ARL1

Transcription factor: SMAD5 (SMAD family member 5)
